ATP-dependent diacylglycerol kinase activity
Macaca mulatta, Gene Ontology annotations

Catalysis of the reaction: a 1,2-diacyl-sn-glycerol + ATP = a 1,2-diacyl-sn-glycero-3-phosphate + ADP + H+.

Identifier: GO:0004143
Synonyms: diacylglycerol kinase activity (ATP)
Parent terms: is a lipid kinase activity; is a phosphotransferase activity, alcohol group as acceptor
Aspect: molecular function
Evidence codes: IBA biological aspect of ancestor; IEA electronic annotation

Genes annotated directly (3):
- AGK (acylglycerol kinase): enables, IBA; IEA
- DGKK (diacylglycerol kinase kappa): enables, IBA; IEA
- DGKQ (diacylglycerol kinase theta): enables, IBA; IEA

Genes annotated directly: enables, IEA; IBA (8):
- DGKA (diacylglycerol kinase alpha)
- DGKB (diacylglycerol kinase beta)
- DGKD (diacylglycerol kinase delta)
- DGKE (diacylglycerol kinase epsilon)
- DGKG (diacylglycerol kinase gamma)
- DGKH (diacylglycerol kinase eta)
- DGKI (diacylglycerol kinase iota)
- DGKZ (diacylglycerol kinase zeta)
